Red blood cell (erythrocyte), Bone marrow, B-Acute Lymphoblastic Leukemia
Mus musculus, CellMarker 2.0

Cell Ontology: CL:0000232
Papers: Extensive Remodeling of the Immune Microenvironment in B-cell Acute Lymphoblastic Leukemia. Cancer cell 2020 (PMID 32470390)
Tissue: Bone marrow
Condition: B-Acute Lymphoblastic Leukemia

Marker genes (3):
- Rhd (Rh blood group, D antigen): experiment (PMID 32470390)
- Hba-a1 (hemoglobin alpha, adult chain 1): experiment (PMID 32470390)
- Hba-a2 (hemoglobin alpha, adult chain 2): experiment (PMID 32470390)
